Organism: Bos taurus
Source: Gene Ontology annotations
Aspect: biological process
Evidence codes: IEA electronic annotation

Genes annotated directly (1):
- C10H14orf39 (chromosome 10 C14orf39 homolog): involved in, IEA

GO term: meiotic DNA double-strand break processing involved in reciprocal meiotic recombination
The cell cycle process in which the 5' to 3' exonucleolytic resection of the DNA at the site of the break to form a 3' single-strand DNA overhang occurs resulting in double strand break formation and repair through a double Holliday junction intermediate.
Identifier: GO:0010705
Parent terms: is a meiotic DNA double-strand break processing; part of reciprocal meiotic recombination
